Transcription factor: Taf12 (TATA-box binding protein associated factor 12) (part 3 of 3)
Species: Mus musculus
Database: TFLink, small- and large-scale evidence

Targets, continued:
Snapc3, Cep72, Zbed3, Ubtd1, Dffa, Ddb1, Tuba1a, Lhfpl5, Ubn1, Zfp770, Ldah, Twf2, Cap2, Zrsr2, Icam5, Wdfy4, Nap1l1, Fam168b, Hirip3, Atp2c1, Mefv, Pik3r5, Vps41, Itga1, Pnisr,
Arpc1b, Marchf6, Htra1, Pnpt1, Commd2, Fbxo38, Nt5c3b, Pom121, Tmem8b, Capn7, Mblac1, Gatad2a, Cit, Ndufs7, Tsacc, Cab39l, Luc7l3, Trim37, Ppfia1, Gnai3, Dnajc5, Slc37a3, Alg12, Chsy1, Tsr3,
Psip1, Ddx20, Fdft1, Ascc3, Gadd45a, Metap1d, Pitrm1, Spryd4, Mfap3l, Snrpf, Phospho1, Ubxn1, Shisa2, Nfia, Pmaip1, Aacs, Spsb3, Zfp619, Bcap31, Sez6l2, Os9, Mapkbp1, Wee2, Samtor, Prkcz,
Wrap53, Ppm1d, Dbi, Cryzl1, Kdm5b, Cct7, Msh5, Bcl2l13, Coa4, Ech1, Fst, Ppie, Cacul1, Camk1d, Ppp1r21, Cebpzos, Tubgcp6, Plekhj1, Kdelr2, Pbx2, Zfp568, Padi2, Tesmin, Gfi1b, Dld,
Defb30, Cdc42ep3, Cetn2, Lhx1, Mtus2, Rrp9, Aldh8a1, Socs7, Smim26, Ralgds, Man2b2, Zkscan8, Coprs, Rpl32, Ube2g2, Aph1c, Mob3a, 2310057M21Rik, Mrfap1, Itpripl2, Gch1, Shf, Tsc1, Morf4l2, Rad51ap1,
Plekhb2, Prkar2a, Syne2, Gtf2h3, 2810408A11Rik, Lsm10, Ahctf1, Fank1, Dync2li1, Foxd2, Cenpk, Tgfbr1, Tpcn1, Myb, Dock5, Inpp5f, Exo1, Pilra, Cyp4f18, Ralgapb, Cpsf1, Adcy3, Nr2c1, Pigu, Pebp1,
Ncapg2, Adam3, Wdr45, Tgds, Limd1, Ap2a2, Ccdc43, Wdhd1, Mrps16, Hmmr, Zbtb7a, Ctnnbl1, Bahd1, Taok2, Phf20l1, Ckap5, Lsm5, 4933424G06Rik, Chpf2, Garnl3, Cav2, Xylt2, Vps37c, Rnf24, Harbi1,
Wsb1, Rpl19, Pigyl, Slc11a2, M6pr, Drc8, Clk2, Tmem42, Cpd, Ercc5, 2510039O18Rik, Slc39a14, Glra1, Fnip2, Dynlt3, Acot7, Thrap3, Mphosph6, Ndufb9, Tnnt1, Dusp14, Adamts17, Sdhc, Mier3, Lzic,
Tmem214, Gm5475, Scimp, Atp5mk, Baiap3, Dnajc24, Pde7b, Aadacl4, Fancf, Mrpl18, Hnrnpll, Aco2, Sufu, Zfp810, Polr1h, Aftph, Plaa, Tarbp2, Arhgap17, Mrpl58, Cdc40, Sorcs2, Mfap1a, Tiam2, Lipt2,
Otud6b, Gnb2, Anp32e, Dgkg, Rbis, Slc11a1, Poglut1, Odad3, Aldh2, Tpra1, Izumo4, Rapgef3, Rrp36, Plgrkt, Zfp207, Rcor3, Mob4, Myo1f, Clhc1, Mcpt8, Ccdc86, Uba6, Znhit6, Angel2, Zbtb35,
Ift70a1, Rai1, Drap1, Copb2, Ndufs1, Mib2, Atp11a, Brd3, Tmem41b, Rwdd4a, Aldh1l1, Apaf1, Cstf2, Erp44, Atp5po, Asxl2, Cst3, Gm20449, Fbxo36, Nmrk1, Pdzd11, Tmem35b, Yif1a, Cd63, Wdr5,
Slc27a2, Mcrs1, Fn3krp, Mrpl38, Phf20, Stat3, Wnt6, Nkap, Guk1, Spsb2, Fpgs, Cuedc2, Creld2, Cct2, Nelfa, Dtx4, Gm10699, Uckl1, Rcl1, Rnf41, Tex30, Rgs9bp, Bet1, Agtpbp1, Gm28044,
Rnf7, Rbbp8, Mfn2, Bpgm, Tomm5, Isyna1, Jak3, Pard6b, Nyap1, Mrps15, Smap2, B9d1, Grwd1, Miga1, Atp6v1h, Fchsd1, Ubxn7, Ube2q1, Tvp23b, Cdc42, Shcbp1, Fig4, Rbpms, Mex3b, Cbx5,
4933427D14Rik, Ago3, Itgb5, Rtraf, Taf12, Serpinb12, Pcgf3, Cercam, Prickle3, Cmas, Ubr5, Zfp719, Ubald2, Nqo1, Ndufa1, Strn3, Ace, Fam219a, Ino80b, Lipa, Wdr43, Ell, Gm10964, Nfs1, S100a9,
Bltp3a, Gm5444, Zbtb44, Rab5if, Thbs1, Slc5a3, Satb2, Kif18a, Ccni, Dgat2, Reep5, Pdxdc1, Tnrc18, Angpt1, Pelo, Nol11, Slc3a2, Gfm1, Aagab, Cd99l2, Cyhr1, Phf13, Nek7, Smad6, Paxx,
Mrpl57, Oxnad1, Scamp3, Ighmbp2, Trabd, Zfp106, Oxsr1, Patz1, Fbxl13, Sec11a, Ttll13, Eef2k, Hoxa11, Mtx1, Relb, Naa15, Sik3, Fbxo22, Nabp1, Pigp, H2-Q4, Ogg1, Ring1, Zfp202, Hes6,
Kpna1, Map2k1, Amn1, Rbm34, Ccdc9, Cnih4, Psmd2, Ccdc171, Bckdha, Oacyl, C5ar2, Ddx11, Pcnx1, Zrsr2-ps1, Glud1, Dr1, Dlgap4, E130116L18Rik, Vps53, Cdkal1, Pnpla7, Mbnl3, Alg13, Hectd3, Slc10a3,
Gm10941, Prps1, Chd2, Rin2, Tor4a, Pkig, Nfyb, Prkcb, Khnyn, Qtrt2, Mindy2, Gga2, Hnrnpa2b1, Atp5pb, Lrrc8c, Capn15, Rock2, Gpr132, Ppp2r5e, Arfgap1, Tfb2m, Armc2, Cmtm3, Acaca, Wdfy3,
Rpl37, Nlrp10, Srbd1, Srsf4, Cdadc1, 4933406P04Rik, Srp14, Caprin2, Arl5b, Stxbp2, Psma6, Adgre5, Hoxa1, Mettl9, Ptafr, Coa5, Coq2, Armc7, Trappc14, Rps3a1, Trappc8, Phkb, Clic1, Zfp692, Mccc1,
Zbtb9, Cdc42bpb, Ddn, Arid2, Bud23, Pstk, Rnf183, Dhx37, Selplg, Zmpste24, Cenpp, Tmem33, Antxr2, Efl1, Zmat3, Plekhh3, Qtman, Dhcr24, Smad2, Gclm, Abhd16a, Naa30, C730034F03Rik, Cd81, Naa16,
Anapc11, Lfng, Txndc12, Bckdk, Rcc1l, Slc41a3, Mmp28, Naa12, Alg2, Ube2e1, Kcnk13, Marchf2, Agpat4, Iars2, Gpr34, Kcnn4, Ociad1, Smarca4, Tmem167, Plbd2, Trmt5, Stat6, Itgb1, Adam11, Hgf,
Aarsd1, Panx1, Rnpepl1, Lcor, Hoxa7, Med24, Nbr1, Lamtor5, Timm23, Mtdh, Slc16a6, Babam2, Tmem120a, A930004D18Rik, Fndc3a, Ulk2, Efcab9, Cstdc6, Tcp11, Rprd2, C1galt1c1, Elmod3, Akain1, Sf3b6, Ffar4,
Dgcr6, Dctn5, L3mbtl2, Slc25a22, Atat1, Slc2a9, Serinc4, Ankrd13b, Mllt3, Hpcal1, Ddx49, Purg, Hdac5, Atp6v1a, Fbxw7, Jagn1, Eif2ak2, Wdcp, Coq7, Haus1, Slirp, Zfp784, Spred1, Apc2, Nppb,
Agrn, Abhd10, Ttc21b, Nkiras1, Pvr, Tpi1, Ramac, Stk40, Acsl3, Gm42791, Vcan, Trappc6a, Psmd6, Rab11fip3, Nsfl1c, Exosc5, Rab20, Tmem177, Hdhd5, Dexi, Tchp, Srrm1, Psmd3, Ebi3, Pclaf,
Zfp710, Abcf3, Nmd3, Mef2d, Pctp, Cdc5l, Sat2, Cdc73, Cd93, Hrob, Ccne2, Ctps2, Dnaaf19, Asns, Spart, Cox6a1, Anxa1, Lmnb2, Zbtb34, Gfod2, Ubtd2, Coro6, Tubgcp3, Galc, Csde1,
Wdr83os, Ruvbl2, Wipf2, Zfp236, Atg4a, Mpi, Zbtb3, Zfp867, Armh3, Denr, Zfp560, Ric1, Kdm5a, Gsto1, Csta3, Mycbp2, Apobec3, Aldh7a1, Spdl1, Arfrp1, Zkscan14, Bcl7a, Wdr91, Mtrf1l, Slc25a38,
Anxa3, Gemin8, Naip5, Jmjd4, Elovl6, Stub1, Ncln, Nxph3, Nhlrc3, Samm50, Myadm, Znhit3, Tmem209, Igkc, Slc2a8, Tbc1d8, Bcl6, Invs, Trem3, Polr1d, Armcx5, Med27, Snip1, Dnlz, Pacrg,
Lztr1, Slc33a2, Gen1, Kdm1a, Cops6, Nfatc3, Ift20, Arl14ep, Ahsa2, Bmyc, Scrt2, Eif4e3, Zfp316, Ppp2r5b, Asb15, Gm49486, Zpr1, G3bp2, Raver1, Csnk1g3, Necap1, Cltb, Sh3rf1, Tshz1, Tmed9,
Map4k4, Gm21992, Sypl1, Tlcd3a, Cenpb, Gmip, Bcl2, Nde1, Clcc1, Etv4, Nudc, B4galt3, Zzef1, Cog7, Xpnpep3, Mxd3, P2ry14, Synj2bp, Psmd7, Myorg, Bola3, Col15a1, C1qbp, Rps6ka3, Tagln2,
Uros, Rdh12, Jmjd6, Ltn1, Calm2, Faah, Tspan31, Rdh5, Tmem219, Snx24, Usp32, Psen2, Engase, Cnr2, Rps6ka5, Cenpo, Plec, Hccs, Snhg16, Smarcd2, Rpn2, Rab5c, Zfp263, Serac1, Ppp4r1,
Lcp2, Mrpl16, Nsmce4a, Zfhx2, Plekha2, Ccdc25, Zbtb18, Rbm38, Hacd3, Arpp19, Cnot12, Virma, Lmo2, Cfap97, Enkur, Selenos, Mrpl48, Arpc5, Hspb6, Usp36, Dennd3, Ckap2l, Wdr44, Meiob, Tada1,
Pdcd6, Ric8a, Mier1, Rc3h2, Crtc2, Hid1, Rab30, Acp2, Slfn3, Suz12, Zfp516, Pusl1, 4930553M12Rik, Nrde2, Tubgcp2, Hgs, Ogfod1, Pdss1, Comtd1, Ipo13, Slc25a43, Bet1l, Peli1, BC049762, Iqank1,
Psmc1, Sephs2, Stn1, Cux2, Aldh18a1, Gpr160, Mbd4, Wdr1, Arhgap30, Zc3h6, Zfp729b, Prune2, Pla2g15, Klhl10, Pgap2, Npc1, Scly, Samd15, Dcp2, Gm10382, Bcl9, B3gat3, Ap1m1, Ftsj3, Ttc13,
Rbm18, Armh1, Ubp1, Dtnb, Ccl3, Usp11, Psmd1, Ppp4r3a, Tbc1d2, Edc3, Trim24, Mrpl39, Akt1s1, Tmem170, Rps21, Rnf25, Bola2, Pfkm, Saal1, Ndufs8, Gps2, Snx9, Secisbp2l, Magi1, Eloa,
Uprt, Zfp429, Rnd1, Ormdl2, Znhit1, Nufip2, F8, Lcorl, Mau2, Atp11b, Tmem87a, Colgalt1, Ptbp1, Atg4d, Vps37d, Tdrd7, Rasal2, Drc3, Eml2, Idh3b, Snrk, Zfp318, Tbc1d13, Klhl8, Usf2,
Rbm4b, P2rx1, Zfp119b, Sdr42e1, Cpsf3, Lrr1, Ly9, Lmbrd2, Ube2v1, Polk, Spry1, Gusb, Tcp11l2, Phykpl, Tmem101, Skida1, Trappc13, C1ql4, Top1mt, Cbx8, Tbc1d23, Evi5, Kmt2a, Trpm8, Pop1,
Ninj1, Slc25a35, Pdhx, Gpr137c, Gemin4, Selenot, Snrpe, Primpol, Zfp696, Ly6e, Pigk, Tgfbr2, Echs1, Pa2g4, Gpr137, Nup205, Qrsl1, Gm28036, Nit1, Caml, Eipr1, Zfp367, Dclk2, Klhdc3, Thumpd2,
Dyrk3, Pold1, Lrrc28, Vps26b, Lrrc51, Maco1, Kansl1, Epb41l4b, Cdkn2b, Zfp174, Cbx2, Nup58, Lrpap1, Tmem170b, Matk, Mpnd, Wasf1, Cep57l1, Ddx6, Aurka, Tuba1c, Sned1, Srcap, Castor2, Dnmt3a,
Ferry3, Npm1, Ssh2, Tor2a, Nup42, Zfp414, Isg15, Rhot2, Stmn1, Bccip, Traip, Gucd1, Rnmt, Cul4a, Grk2, Pnrc1, Gfod1, Pidd1, Arhgap18, Poc5, Nrdc, Man1a2, Yeats2, Eps15l1, Znrf1,
Cpt2, Scap, Arap3, Vamp4, Usp20, Rpia, Carnmt1, Atp10d, Prodh2, Atp5mj, Usp30, Ccdc74a, Map2k6, Med21, Arsb, Ublcp1, Resf1, Atl2, Arel1, Ube4a, Hycc2, Nudt1, Cept1, Abhd12, Trf,
Idh2, Rhoj, Cyc1, Bsg, Crbn, Maskbp3, Ccdc6, Smim33, Map3k5, Tgm1, Ints2, Tbc1d7, Abhd17a, Dynlt4, Zfp383, Trim39, Ppp2r5c, Plppr3, Myo10, Bbs1, Tmem208, Ptpn3, Tbc1d24, Gins3, Erich1,
Ttbk2, Mvd, Cbll1, Banp, Pet117, Il16, Plpp6, Tm2d2, Crnkl1, Parvg, Tagap, Pou2f2, Zfp451, Gdap2, Numb, Lrrfip1, Ptp4a2, Tmem14a, Scrt1, Ptger2, 2310033P09Rik, Gaa, Garre1, Bphl, Casp8ap2,
Hmgb3, Eps15, H2-T22, Cactin, Thoc7, Gtpbp3, Prep, Aim2, Smim29, Mvb12a, Tuft1, Meaf6, Cox14, Rdm1, Mif, Slc35e1, Pigq, Hnrnpu, Tbc1d10b, Tha1, Chac1, Mtap, Sertad1, Rnase4, Gngt2,
Hnrnph2, Fzd7, Aar2, Gmfb, Ncaph, E2f5, Stx6, Brd10, Cyp46a1, Acly, Ppm1b, Itih5, Rcn1, Spns3, Stxbp4, Zfp940, Pcmtd1, Ptbp2, Eef1b2, Prpsap1, Stat5a, Madd, Rxrb, 2010315B03Rik, Nudt16l1,
Cmah, Rab28, Itpa, Plekhm2, Cpsf2, Pafah1b1, Gm10840, Id1, Ube2j2, Fam47e, Mllt6, Pfas, Tspan32, Sumo1, Slc35a1, Zfp994, Dcun1d2, Impdh1, Lmo7, Xab2, Surf1, Egln2, Enc1, Cnot6, Nthl1,
Trmt112, Carhsp1, Dhcr7, Zpbp2, Stx11, Abcf1, AU041133, Tiprl, Commd7, Ssbp4, Hist1h2ap, Slc30a9, Pts, H2ac11, Mettl23, Pan3, Setd6, Nadk2, Tgif1, Hadha, Tnfrsf13b, Zfp407, Actr2, Wbp1l, Apoc2,
Usp31, Pex14, Ctbp2, Ttc12, Cdk5rap1, Dhx38, Arhgap33, Gpr155, Tmem60, Fanci, Nsmce1, Zc3h7a, Morf4l1, Plpbp, Layn, Zmym1, Mocs3, Cnot3, Kansl3, Ints14, Tbc1d10c, Mrps2, Emc4, Zfp319, Vcpip1,
Srd5a1, Etv5, Coa6, Ppfia3, Trpm4, Smim24, Mcm2, Acyp1, Ctns, Top3a, Gba1, Dock2, Spopl, Mei1, Bcl7c, Gm5784, Ubxn2b, S100a1, Dusp28, Ubash3a, Zcchc9, Atrip, Gpalpp1, Snapin, Psma1,
Ywhae, Hif1an, Dguok, Mpv17l2, Ndufa11, Elp4, Slc15a3, Zdhhc18, Cox7a2, Stag1, Cdkn2aip, Aqp11, Rps6kc1, Rnd2, Tespa1, Ago2, Shoc2, Cip2a, Mettl3, Tango6, Cdk20, Nxpe5, Tada2a, Edc4, Lrrc71,
Wdr45b, Nop53, Prepl, G2e3, Snrnp25, Gtf2i, Agpat5, Whr1, Rfwd3, Trim14, Preb, Plekha4, Washc2, Ndufs5, Gda, Atpsckmt, Shb, Msl2, 2700049A03Rik, Higd1a, Elane, Arcn1, Utp18, Mlf2, Marchf3,
Cdpf1, Polr1has, Fnbp1l, Bcl6b, Bms1, Rnf139, Recql5, Eif3d, Kcnh2, Men1, Kcmf1, Samd9l, Syk, Cyb561d1, Gnas, Srd5a3, Gstm5, Tmtc4, Psmb6, Tbl1x, Safb2, Zmynd11, Gsap, Slc6a21, Rela,
Phc2, Rara, Galnt11, Trav13d-4, Msl1, Snx17, Tmem243, Zfp281, Clec4e, Thap11, Pgd, Ptdss2, Wac, Zfp46, Rpp14, Pierce2, Gm20403, Ccdc148, H2bc14, Rptor, Dennd1b, Bclaf1, Prkag2, Psme1, Msrb1,
Commd3, Mpv17, Kctd10, Ccl6, Serpinb9, Nrg2, Rtn4r, Ubxn2a, Tgfb1, Zfp768, Sub1, Arrdc3, Aimp2, Tmem156, Tcirg1, Phtf1, Cpne3, Utp3, Trav16d-dv11, Ivd, Akirin1, Triap1, Rhbdd3, Lin54, Eci2,
Smarcc1, Rps17, Tmem198, Pop5, Zfp943, Rad23b, Sgo2, H2bc21, Tent5a, Fam174b, Eef1a1, Oga, Zfp664, Arhgef6, Inafm2, Tbx19, Epha2, Hfe, Rap1a, AI987944, Hpf1, Surf6, Sft2d1, Nme4, Rpgr,
Fbxo3, Ssna1, Psmd12, Srgap3, Nfrkb, Cdkn1b, Ppm1g, Tyw2, Zfp865, Trp53, Dctn2, Ift56, Bnip3l, Kcna3, Ten1, Csf3r, Sec61b, C3, Map4k1, Igf2bp3, Rab3gap2, Sinhcaf, Gstt2, Lyn, Gopc,
Pex13, Hdlbp, Myd88, Cep63, Dop1a, Sestd1, Mcmbp, Rbmx, Cd274, Cep135, Zfp800, Clec4a1, Intu, Gnl3l, Trim23, Srsf11, Zfp821, Ctsa, Il23a, Secisbp2, Abraxas1, Hk1, Tmem65, Nckap5l, Lancl2,
Ikbip, Ap3m1, Flvcr1, Abhd14b, Vps35l, Ccm2, Coq8a, Rsrc2, Lpcat4, Aunip, B4gat1, Abhd18, Ptges3l, Ercc1, Zfp628, Ccdc15, Zfp94, Cep70, Pnpla2, Cdk2ap1, C8g, Tnpo1, Ptpdc1, Hps3, Emilin2,
Cfl2, Ak8, Traf7, Slc25a4, Necap2, Lclat1, Ndufv3, Pus10, Cxcr4, Cdk5rap2, Pkn2, Them6, Rasa4, Ankrd42, Stk11ip, Dock10, Ap4m1, Mllt10, Pofut4, C1qtnf1, Cnot7, Tmem44, Faap20, Tlr4, Wdsub1,
Cyth3, Pcdhgb5, Erh, Fryl, Fndc10, Rab32, Lzts3, Ppil2, Mtres1, Nod1, Trim32, Zfp493, Smc4, Tab2, Max, Arfgef1, Zfp933, Relch, Bbx, Cenpe, Nelfb, Efnb1, Gm20441, Hspb9, Btbd19,
Msi2, Rexo1, Acer3, Herc4, Pdia5, Fra10ac1, Atp5me, Uhmk1, Olfml2b, Ipp, Ribc1, Rbm14, Rnf141, Rpp30, Kiaa0895, Ciao1, Rundc3a, Slc30a7, Ctu1, Polr2c, Rsl1d1, Skic3, Sec24c, Znrf3, Alg8,
Stard9, Rab12, Paip1, Cyria, Cdkn1a, Csnk2b, Lonrf1, Fndc3b, Foxo3, Klhl9, H3c1, Fmo5, Klhl6, Atp2c2, Nab2, Cd48, Nt5c2, Kcnb1, Tmem164, Fam3c, Efcab11, Srrd, Pfkp, Bnip3, Adk,
Rxylt1, Dvl3, Fhip2a, Pkp4, Trappc12, Rft1, Diaph2, Grb2, Plagl2, Txndc9, Trrap, Zfp26, Atg2a, Cd300a, Srm, Lsg1, Ube2d2a, Disp3, Dpm2, Anapc7, Slc7a6, Mageb3, Rad54l, Pxmp2, C1d,
Macrod1, Fbxw4, Bod1l, Tdp2, Kctd12, Chd9, Map3k15, Crygn, Fhip1b, Dtwd2, Prkx, Apobec1, Glrx3, Mrps18c, Rap1gds1, Spred2, Pxylp1, Hspa9, Xndc1, Tnni2, Kcnj6, Stau1, Zscan22, Entr1, Brd2,
Uimc1, Mef2c, Zfp267, Wipi2, Pcsk4, Retreg3, Syn3, Elk1, N4bp1, Pld1, N4bp2l2, Dnajb9, Zfp395, Mad2l1bp, Dus1l, Ghdc, Eif6, Gemin2, Recql4, Tmem39a, Rab3d, St6galnac6, Ebpl, Dlst, Arl3,
Tgif2, Ldaf1, Nfkbie, Mpp1, Pde3b, Ggcx, Pole2, Polr1b, Txndc17, Ttc41, Nr6a1, Misfa, H2bc12, Gpsm3, Nlrp1b, Tgfb3, Rph3a, Epo, Slc2a3, Usp25, Mfap3, Ctnna1, Gps1, Gpatch2, Nup37,
Rps11, Lmf2, Ppp1r13l, Cuedc1, Trem2, Ncapg, Zfp871, Psme4, Itpr1, Gigyf2, Nsun5, Slc12a9, Traf3ip3, Dennd11, Tyw3, Alyref, Arid3a, Zfp346, Sptlc1, Erlin2, Actr6, Il12rb2, Grn, Dnai1, Angptl3,
Tmco4, B3galt5, Snrpb, Foxn2, Frmd4a, Ca7, Slc39a1, Abcd1, Mapk1ip1l, Bcl2l15, Sepsecs, Ndufaf5, Dimt1, Ndufa9, Nab1, Plppr2, Dnajc14, Zmym4, Dera, Cdc14a, Nat9, Il17ra, Arid1a, Mob1b, Prkaca,
Manbal, Cul1, Rpl23a, Sbk1, Jpt1, Naa25, Prcc, Rtca, Btbd7, Gpcpd1, Dlg1, Trpm2, Ptprj, Rarg, Nop14, Vkorc1l1, Scyl1, Ppp2r1b, Cux1, Nop2, Tmbim4, Rsl24d1, Vps52, Lemd3, Itpripl1,
Trnau1ap, 2010109A12Rik, Pi16, Pemt, Aurkaip1, Arf6, Ms4a3, Fam193a, Ssr4, Dync2i1, Camkmt, Lgr4, Arpc4, Crk, Mul1, Zfp661, Mocos, Chic2, Psma3, Herc2, Hint2, Dagla, Orc6, Galk1, Edem2,
Xpo5, Slc25a10, Hp1bp3, Anxa6, Slc71a2, Phf24, Lrguk, Faap100, Map4k5, Ube2q2, Tlk2, Pex3, Acad11, Ppp2ca, Cracr2a, Stk26, Ccdc85c, Stk10, B4galt5, Gna15, Ccdc22, Rhobtb1, Vamp3, Clasp1, Hmgcl,
Rbpj, B2m, Sdhaf2, Rfxap, Gosr2, Rmnd5a, Retsat, Ssb, Mark2, Sh2b1, Rpl35a, Cbarp, Cfap298, Kctd20, Rasa2, Tnfsf13b, Rps15a, Nelfcd, Slf2, Eri3, Actn4, Armc10, Tcof1, Trmu, Rps29,
Sgms2, Apip, Cdc25c, Srp68, Tbata, Exd2, Gata2, Eea1, Brd9, Pag1, Megf9, Chadl, Ears2, Cntnap5b, Trp53rka, Fosb, Slc38a9, Psmg3, Cyb561, Plcb2, Ints13, Dicer1, Phf19, Sart3, Psmc5,
Atg10, Trp53rkb, Mbnl1, Thbs4, Rbl2, Vma21, Cdc27, Ndufa7, B3galt6, Fam20b, Nccrp1, H2ac18, Spc24, Kntc1, Fam120a, Sdcbp, Zfp868, Pigs, Mkrn2, Slc25a39, Kif23, Atp8a1, Gramd1b, Sbds, Ash1l,
Nacc2, Ckap4, Ybx3, Rab40c, Ttc33, Rad9a, Atp2a3, Zfp830, Fmnl3, Armc5, Snx27, Slc25a13, Ttc3, Klhdc4, Gng10, Vps28, Plaur, Ilrun, Ap5s1, Zfp961, Picalm, Rfxank, Ankrd13a, Abcd2, Runx3,
Fabp5, Prxl2c, Bora, Rbm17, Usp24, Mxd4, Stoml1, Peds1, Bag3, Cdc42ep4, Slc66a3, Arfip2, Cd28, Cnnm3, Coq9, Smu1, Usp27x, Lin52, Hnrnpl, Recql, Cenatac, Eif2b1, Ei24, Vegfb, Srxn1,
Papola, Snx3, Med30, Lrrc41, Gpx3, Pfdn5, Mks1, Slc35b1, Ddx56, Bcl2l11, Mtfr1l, Rapgef1, Ndufv1, Kiss1r, Cdyl2, Zfp36, Acvr1b, Tmem143, Ranbp2, Atp6v1b2, Fbxo45, Xiap, Kcnh1, Borcs8, Bcs1l,
Zfp180, Dhdds, Tubb4b, Zswim6, Hycc1, Cd34, Ap2s1, Nfe2l1, Msh2, Gfm2, Hsd17b4, Lsm12, Chmp5, Tube1, Kifc1, Prkcsh, Wdr18, Cog5, Asap1, Epc2, Pradc1, Derl2, Rad51d, Ssu72, Spc25,
Igf1r, Rrbp1, Gm9958, Tpm4, Mrps18a, Snx29, Arf1, Slc25a30, Tle2, Tbc1d2b, Eif3k, Zfp526, Gtpbp6, Srpk2, Pyroxd1, Dars2, Obi1, Plekhf2, Gtf3c3, Rnf20, Ppp1r11, Zfp455, Slc46a3, Med13, Plekha5,
Mmaa, Abraxas2, Miga2, Taok1, Sf3b1, Atf3, Rnaseh2b, Ptger4, Timm44, Spry2, Elf2, Usp21, Spi1, Actr1b, Mcur1, Scamp1, Mcrip1, Ip6k1, St7l, Trim21, Opa3, Utp20, Nlrp1a, Tab3, Fam161b,
Pigl, Kyat3, Rabgef1, Trim65, Pgls, Tusc2, Dhx9, Cmip, Ralgps1, Vps29, LTO1, Zfand5, Zfp472, Lrrc46, Slc6a19, Son, Itgb3bp, Mrpl32, Pgm1, Pfkfb2, Hspa1a, Cbln3, Appl1, Xbp1, Tbl2,
Romo1, Spa17, Slc25a45, Plxnc1, Bzw2, Kcne3, Foxred1, Zfp592, Ptbp3, Gabbr1, Mrpl43, Clock, Isg20, Cox7b, Rnf220, Iqce, Sirt7, Sod1, Pycard, Tctn3, Nmt2, Hibadh, Zfpm1, Atp1b3, Kdm2b,
Mef2a, Sectm1b, Cstdc2, Rsad2, Prpf6, Gramd1a, Cpsf7, Pygo2, Emb, Ppwd1, Lsm8, Ttc27, Tmem43, Per3, Prpf19, Clba1, Pdcd5, Atp13a3, Mcu, Hsbp1, Klc2, Kazald1, Idh1, Stk32c, Zfp251,
Ptgr1, Parp2, Polr3k, Pigx, Cntd1, Cab39, Smchd1, Tgm2, Pacc1, Lrmda, Dtwd1, Ripk2, Cd300ld, Ubr4, Cth, Ppp5c, Dusp1, Rpl13a, Stt3a, Tsen15, Vsig10, Mthfsd, Nolc1, Abracl, Camk2g,
Phf3, A430033K04Rik, Arhgef11, Tlnrd1, Rabif, Zranb3, Cks2, Zswim9, Ostf1, Sla, Ube2j1, Cdc37, Tcf4, Tnfsfm13, Heg1, Edf1, Pgap3, Hmox1, Kptn, Med22, Arhgef4, Nav2, Rere, Rc3h1, Dnajc12,
Trdmt1, Bpnt1, Elapor2, Ube2h, Rab2b, Morc2a, Kyat1, Rcan1, Pitpnm2, Lats2, Psme3, Fcsk, Galnt1, Zfp622, Pcyt1a, Drosha, Ccin, Ostc, Gsk3b, 1810010H24Rik, Tmtc2, Mief2, Slc25a24, Sel1l, Abcb9,
Minpp1, Ezr, Zfp959, Gbp5, Scamp4, Alkbh3, Tfpi, Chtf8, Smc5, Tamm41, Adam9, Mrpl10, Htatsf1, Nat2, Gm28041, Ccnd2, Slc75a1, Mlec, H2az1, Cops9, Dcp1b, Gm527, Rexo2, Rab3il1, Degs1,
Dapk3, Vapb, Zc3hc1, Wbp4, Smim12, Rgp1, Smg9, B4galt6, Ndfip1, Rhob, Usp28, Abt1, Dtl, Dnaaf10, Gins2, Ankrd28, Frmd6, St3gal6, Hpdl, Tmem40, Ctdspl, Zdhhc24, Spin1, Chchd7, Hgsnat,
Plscr1, Tnks2, Abcb8, Dhrs3, Mapt, Atf6, Pcgf1, Rgl1, Gcc1, Eif4b, Suclg2, Mapkapk3, Zfp703, Mlkl, Prdx5, Pip5k1c, Trip4, Sp100, Dclre1c, Pcnx4, Trim8, Il18rap, Uap1l1, Smg5, Golph3,
Vrk1, Zfp213, Ccnc, Fbxo7, Kdelr1, Rapgef2, Alas1, Snx7, Uri1, Lrrc47, Vps8, Zkscan3, Dop1b, Nup133, Icam1, Rps25, Acss1, Mmut, Gm10300, Fv1, Foxm1, Ptpn7, Ung, Zdhhc20, Lbp,
Taf13, Prrc2b, Tmem216, Nbeal2, Otud4, Tma7, Nrbp1, Rbks, Flnb, Snrpa1, Upp1, Pknox1, Rheb, Ttc4, Socs1, Bmp8a, Pagr1a, Spryd7, Armc6, Uvssa, Commd5, Mettl13, Slc44a4, Nat8f1, Tsnaxip1,
Art3, Pias1, Adnp2, Zscan25, Dnaja1, Zfp747l1, Adamtsl5, Dnajb13, Tmem108, Mpz, Baz1b, Rmdn3, Zfp764, Ccnk, Kmt5b, Efcab14, E2f7, Fam98b, Ints9, Sorl1, Chst12, Ankrd50, Rfx7, Wdr74, Ppib,
Galnt10, Alcam, Rer1, Gorasp1, Ints5, Rasgrf2, Dtd1, Cstb, H2ac8, Slc6a12, H2-D1, Tgfbrap1, Xaf1, Trim30b, Tmed8, Maml3, Zbed6, Hcfc1r1, Ppcdc, Dscc1, Hipk3, Erbin, Atp6v0e, Bcl2l2, Rab2a,
Clcn6, Brd4, Vps33b, Rusf1, Mfhas1, Ssr1, Snrpg, Lrrc8a, Ccdc191, Dhx58, Ntn3, Etfb, Soat1, Ttf2, Tcf19, Thap12, Spcs3, Supt3, Nprl3, Dock3, Dcaf15, Olfml3, Kif14, Armc1, Pim2,
Acadvl, St3gal4, Ramp1, Atad3a, Poglut3, Nudcd2, Mex3a, Aen, Prr5, Psmb1, Hook2, Camkk2, Ergic1, Rfc4, Trim27, Tmem50b, Heatr3, Sumf2, Zfp280d, Tifab, Pold3, Ccser2, Zmat2, Enho, Dock7,
Creb3, Exo5, Fermt3, Dlx4, Senp1, Crlf2, Pds5b, Rmi1, Cxxc1, Exosc4, Chmp1b2, Ak9, Comt, Hspa4, Mybbp1a, Zfx, Zfp653, Uqcc1, Iqcc, Zw10, Rab1b, Pus7l, Myl12a, Wdr41, Sppl3,
C130050O18Rik, Nol6, Was, Fundc2, Dipk1a, Tppp, Bnip1, Slc31a2, Babam1, Zfp292, Dnajb1, Zhx3, Lonp2, Tbkbp1, Uqcc4, Fem1c, Hes1, Pdha1, Iffo2, Grk5, Slc6a6, Cndp2, Ilf2, Xrcc6, Pik3r3,
Gm20503, Rsph3a, Oaz1, Adat3, Mrpl17, Tmem205, Ms4a6c, Pml, Mcat, Bmi1, Spg7, Mllt1, Mtmr10, Oxsm, Fbxo21, Sgcb, Metrnl, Ctss, H2-Q7, Nploc4, Akr1c13, Rnf145, Cchcr1, Srsf7, Dmac1,
Sp1, Mthfs, BC024978, Zbtb48, Polr2k, Smpd1, Dtnbp1, Smyd4, Ppa2, Stard5, 9130213A22Rik, Umad1, Dcaf8, U2surp, Emc2, Slc67a2, Sema4d, Sgsm1, Psmc3ip, Adamts10, Ssr2, Gatc, Ntaq1, Gm26938, Lpgat1,
Arhgap12, Arl6ip4, Polq, Ubqln1, Apbb1ip, Klhdc1, Rabepk, Pip4p2, Caskin2, Crkl, Deaf1, Sfxn1, Tmem18, Cdc37l1, Las1l, Slc14a1, Acsl4, Anapc16, Pdcd4, Gna13, Id2, Hacl2, Toe1, Spata32, Dnpep,
Coil, Smim14, Galr3, Mdm2, Sfxn5, Arhgap15, Slc4a7, Lmbr1l, Tln1, Ppp1r18, Ganab, Pik3c3, Cdv3, Rps23, Vti1a, Cipc, Golph3l, Prrc1, Ttc32, Pjvk, Eml3, Sergef, Fbxl12, Prkce, Thada,
Ess2, Ndufc1, Fdx1, Coasy, Clybl, Urgcp, L2hgdh, Tipin, Pex12, Emc8, Sh3kbp1, Tmsb4x, Arpc3, Clspn, Cops7a, Pitx2, Utp23, Srrm2, Zfp229, Vamp8, Sphk1, Fdps, Ube2z, Sec23a, Aida,
Klhl2, Wrnip1, Unc13d, Tmem59, Elp3, Yaf2, Ildr2, Ogt, Atxn10, Wdr35, Nars2, Catsper2, Malsu1, Pacs2, Cemip2, Tent5c, Nsmf, Oma1, Snd1, Hira, Sil1, Tbc1d19, Zbtb14, Zswim1, Hax1,
Dyrk1a, Lman2l, Gse1, Elk4, Mtg1, Ppp4r2, Selenom, Socs2, Zbtb26, Serpini1, Lrrc56, Kif18b, Tmem116, Fbl, Zhx1, 9430015G10Rik, Gmds, Cables2, Tnfsf9, Hnrnpdl, Ep400, Fcnb, Rell2, Fh1, Cdkn3,
Tmem126a, Atp1a3, Ugp2, Pabir2, Krr1, Dpy19l1, Adgre4, Frs2, Skic8, Dnajb14, Mtfr1, Chchd3, Cysrt1, Dlgap5, Anapc1, Trmt1l, Rpp38, Mc1r, Cstad, Pomt2, Fuca2, Pon3, Fam3a, Memo1, Nvl,
Hacd1, Fadd, Dtd2, Morn1, Jun, Dph5, Fbxo48, Sfxn4, Zfp820, Mbd5, Fbxo6, Arsg, Txndc5, Czib, Nr2c2ap, Fam8a1, Celsr3, Znrf2, Rcor1, Abhd5, Lrch3, Grtp1, Cspp1, Xrcc4, Htatip2,
Rmdn1, Tcf12, Acbd4, Vps54, Acad12, Zswim4, Snapc1, 4930519P11Rik, Mettl17, Slc9a6, Ccny, 4833439L19Rik, Trappc2b, Pnkp, Sec13, Xpot, Galt, Zbtb20, Rpl18a, Rab3c, Ppm1h, Abcb10, Trib3, Edrf1, Elmod2,
Pimreg, Cnot4, Trbv12-2, Polr3h, Bcas1, Tmed10, Blnk, Gnptab, Utp14a, Ncf4, Zdhhc16, Rreb1, Rab4b, Trappc1, Ufd1, Nudt9, Zfp825, Dhrs13, Stip1, Kbtbd4, Cdk5r1, Cd86, Stox1, Spring1, Rnf8,
Sqstm1, Tmc8, Fgl2, Cldn10, Hdhd2, Ap3m2, Gm5447, Ptpn18, Ppih, Dcun1d1, Hmces, Nfat5, Ccl25, Mars2, Ier5, Lta4h, Maf1, Rplp0, Isca1, Nipsnap1, Tfap4, Wdr48, Pdcd6ip, Ksr1, Rbbp5,
Bub1b, Plpp1, Snrpa, Ankrd39, Dnah2, Ube2d3, Ddx17, Lrch4, Prkca, Txnrd2, Mgst3, Mcemp1, Rrp1b, Noc2l, Akt1, Icam2, Btf3l4, Slc39a9, Cdkl3, Slc25a29, Atxn2l, Cops8, Gatd1, Mafk, Mttp,
Camk2b, Cry1, Six5, Best1, Rnaset2b, Prkd2, Yipf4, Zfp935, Gstcd, Ptov1, Ankrd37, Ccdc167, Ccdc32, Ppp4r3b, Ehd1, Zfyve1, Ttl, Dhtkd1, Hus1, Lcn2, Ptcd2, Ndufaf8, Pcyt2, Def6, Itpr3,
Adsl, Ptprc, Rab7b, Ddit4, Meis3, Tmem217, Jmjd7, Zfp426, Stx2, Rbm39, Plk1, Zfp747, Trmt1, Rps6ka1, Ccnyl1, Lacc1, Cisd3, Arhgap10, Ptrh2, Med13l, Ccdc92b, Slc41a1, Tspan33, Ndel1, Etfdh,
Gpr65, Scaf8, Cop1, Atp23, Fance, Mrps28, Setd7, Gm43720, Ache, Selenbp1, Ccndbp1, Nanp, Abhd2, Lnpep, Zc3h14, Tcp11l1, Qsox1, Capns1, Ankib1, Gpatch2l, Kif16b, Parp6, Cacng2, Myo7a, Lsm6,
Adamts6, Strap, Cped1, Vezt, Parp3, Gm20695, Odr4, Cant1, Capza1, Itpkc, Wnk1, Inpp4a, Klhdc2, Cenpt, Fbxo34, Kcnk12, Rab18, Spink10, Dph6, Calr3, Rabl6, Wwp1, Rad17, Ctu2, Sh2d5,
Sat1, Pias4, Spcs1, Hnrnpab, Polm, Eci1, Dnaaf4, 9130230L23Rik, Tmem63b, Snx6, Dvl1, Kti12, Tmem184c, Lmln, Aph1a, Blmh, Srpra, Kcnab1, Fubp3, Fnip1, Fgfr2, Lima1, Cox7a1, Pcbp2, Srsf6,
Mob3c, Zfp473, Stk38, Spag5, H2-T10, Glb1l, Mycbp, Fancc, Dag1, Rhoa, Cmtr2, Eml4, Zfp160, Pi4k2a, Fundc1, Zwilch, Rbm43, Mlh1, Trip13, Arhgap6, Abhd13, Nusap1, Sclt1, Plekha1, Trav13n-4,
AU040320, Rab11b, Fhad1, Ctsb, Rmnd5b, Mafb, Dis3l2, Esco1, Man2c1, Mrpl35, Kpna2, Cnot6l, Crtc1, Rassf5, Rnaset2a, Tbc1d20, Itgav, Bltp3b, Zmat5, Nrros, Tmco1, Ddx19a, Asb8, Eif2b5, Uqcrfs1,
Mettl2, Csta2, Vasp, Iqgap2, Tram1, Wapl, Etf1, Rab21, Tbc1d22b, Npepps, Gm3604, Fam168a, Fam53c, Tasor2, Sfxn2, Prcp, Cntrl, Rab8b, Unc79, Trp53bp1, Cdyl, Erlin1, Tubd1, Ift57, Ppp1r10,
Itch, Lsm14a, Mtx3, Lamtor3, App, Tm9sf3, Ctdnep1, Ythdc1, Cdk13, Amigo3, Rerg, Gemin5, Gar1, Nphp1, Nrbf2, Tmsb10, Brms1, Uqcrc2, Serpinb1a, Clic4, Rab1a, Tfam, Acsf2, Nicn1, Tmem97,
Mterf4, Yy2, Cbx1, Szrd1, Hlx, Armc8, Fbxo25, Unc13a, Hnrnpr, Add3, Zfp54, Qtgal, Faim, Myl12b, Slc25a3, Siah1a, Chmp7, Brpf3, Slc72a1, Pmvk, Hyal1, Cyb5d2, Mis12, Slfn5, Sp110,
Gins1, Slc25a15, Zbtb16, Hcst, Hps6, Dcaf12, Tet2, Gmnn, Cox18, Mfsd2a, Tmx3, Pola1, Aff1, Lin7c, Tle5, Polr2h, Hepacam2, Trim45, Neurod4, Kat14, Qpctl, Pcmtd2, Cdca7, Stpg1, Polr3f,
Rusc2, Scml4, Med14, Agk, Pgm2l1, Samhd1, Ivns1abp, Fbxo30, Gprasp3, Ccnh, Zbtb25, Zfp35, Dync2h1, Tedc1, Sc5d, Slc61a1, Rdh11, Exosc8, Mlx, Ran, Stard3, Cul4b, Hectd4, Tfdp1, Srcin1,
Rtn4rl1, Med1, Ndor1, Slx4ip, Ggps1, Ivl, Macroh2a1, Yy1, Gm5113, Zbtb41, Arhgap24, Rnasel, Mis18a, D17H6S53E, Vps13b, Cfap410, Rnf216, Ttc39a, 6430550D23Rik, Rnf146, Galntl5, Dalrd3, Styxl1, Gm17324, Slc25a17,
Lamp2, Inpp5b, Zfp58, Glt6d2, Errfi1, Klhl26, Rps27l, Usp8, Ccr2, Trappc6b, Foxk2, Clec2i, Pih1d1, Bag2, Tsc22d2, Fbxl20, Pccb, Septin5, Atr, Prkab2, Slco4a1, Fibp, Rbms1, Farsa, Sgta,
Ier5l, Wdr25, Ints7, Pole4, Dnai4, Aqp9, Zfp687, Clcn4, Fam13b, Unc119, Exosc1, Fut4, Hnrnpa0, Ppp4c, Il1rn, Prim1, Gm20517, Per1, Suds3, Cbfa2t3, Lpcat1, Abca7, Ddost, Epn1, Itfg1,
Camk1, Fblim1, Srgap2, Ptgr2, Ankfy1, Svbp, Zc3h11a, Ddx23, Chtop, Osbpl3, Riok3, Dram2, Eif3f, Ltv1, Plcg2, Fam222a, Dnajc13, Eid2b, Scnm1, Akt2, Rrp8, Cyp4f13, Eny2, Ifit2, Plpp2,
Ppp2r2d, Gsn, Dsp, Polr2l, Agap1, Ppat, Phactr4, Elf1, Txndc15, Gpt2, R3hdm2, Gpn2, Tifa, Tbc1d5, Itsn1, Cdk7, Hyi, Mrpl3, Oaf, Proser1, Cited2, Nrip1, Zfp712, Mapk1ip1, Wdr59,
Nudt14, Ripk1, Prim2, Tbl1xr1, Gan, Ranbp3, Tnfrsf23, Paf1, Hexa, Rasl11b, Gltp, Tpst2, Ttll5, Atp13a4, Parn, Pgrmc2, Gspt1, Racgap1, Grk4, Hgh1, Card19, Hsd17b10, Sack1h, Tab1, Apobr,
Nln, Cox19, Plek, Fam222b, St3gal3, Il12b, Msto1, Adprs, Ap1g2, Ccnj, Pyurf, Chp1, Usf3, Ptpn2, Med6, Tpx2, Atp6v0b, Neurl4, Rufy3, Vcp, Fosl1, Cnbd2, Tmem38b, Gm28042, Mrgpra6,
Sphk2, Megf10, Fez2, Rlim, Fam133b, Nkapd1, Elovl7, Ptprs, Plekhm3, Morn5, Trappc10, Adh5, Tnfsf13, Akap9, Mpp7, Parp4, Srek1ip1, Dglucy, Ccr5, Hbegf, Zfp511, Mrpl33, Zfp422, Ints12, Tmem184b,
Akap8, Cadm1, Zkscan5, Cmtm8, Kri1, Ist1, Sar1a, Pes1, Hacd2, Phlpp2, Lysmd4, Surf2, Hsf4, Snap47, Cep43, Lgalsl, Sptssa, Gm29609, Mier2, Bpnt2, Dennd10, Herc1, Smndc1, Mrpl21, Atf6b,
Fdx2, Ncoa5, Thap7, Tlk1, Aasdh, B4galt4, Smim7, Clk1, Trem1, Aars2, Ppia, Trmt10b, Psmc2, Tnfrsf26, Ncaph2
